Organism: Homo sapiens
Source: DisGeNET, curated associations
Class: Disease or Syndrome

Associated genes (7):
- CDH1 (cadherin 1): score 0.30; CTD; 1 papers
- CDKN1B (cyclin dependent kinase inhibitor 1B): score 0.30; CTD; 1 papers
- IFNGR1 (interferon gamma receptor 1): score 0.30; CTD; 0 papers
- PRKAA1 (protein kinase AMP-activated catalytic subunit alpha 1): score 0.30; CTD; 1 papers
- PTPRZ1 (protein tyrosine phosphatase receptor type Z1): score 0.30; CTD; 1 papers
- TFRC (transferrin receptor): score 0.30; CTD; 2 papers
- PSCA (prostate stem cell antigen): score 0.30; CTD; 1 papers

Disease: Helicobacter Infections
UMLS: C0079487
